# ICF syndrome

Organism: Homo sapiens
Source: Enrichr library Rare Diseases GeneRIF Gene Lists
Set type: genes associated with a disease
Resource: https://www.ncbi.nlm.nih.gov/gene/about-generif

Genes (12):
HELLS, CENPC, ATM, CDCA7, VAMP7, ATP13A2, DNMT3B, DNMT3L, SUMO1, ACE, DNMT3A, ZBTB24
